Compound: EUPAFOLIN
Species: Homo sapiens
Database: DGIdb

Targets (16):
- APEX1 (apurinic/apyrimidinic endodeoxyribonuclease 1): DTC
- POLI (DNA polymerase iota): DTC
- HSPA5 (heat shock protein family A (Hsp70) member 5): DTC
- POLH (DNA polymerase eta): DTC
- RECQL (RecQ like helicase): DTC
- KDM4A (lysine demethylase 4A): DTC
- WRN (WRN RecQ like helicase): DTC
- GAA (alpha glucosidase): DTC
- BAZ2B (bromodomain adjacent to zinc finger domain 2B): DTC
- CASP6 (caspase 6): DTC
- GFER (growth factor, augmenter of liver regeneration): DTC
- KDM4E (lysine demethylase 4E): DTC
- FEN1 (flap structure-specific endonuclease 1): DTC
- ATAD5 (ATPase family AAA domain containing 5): DTC
- POLK (DNA polymerase kappa): DTC
- POLB (DNA polymerase beta): DTC
